# GBF2 (G-box binding factor 2) (part 2 of 2)

Organism: Arabidopsis thaliana
Source: UniBind robust binding sites
Method: ChIP-seq peaks with a well-placed motif match, within 1000 bases of a transcription start site

Genes with a site, most supported first, continued:
AT4G01860, AT4G01865, AT4G01870, AT4G01880, AT4G01883, AT4G04035, NFU1, AT4G02005, AT4G02110, XT2, AT4G02530, U5.7, AT4G04195, AT4G02550, AT4G02555, AT4G04205, EOL1, AT4G02690, AT4G02880, AT4G04305, UBQ14, AT4G04335, AT4G02940, AT4G03010, AT4G03100,
AT4G03150, NET3B, GRH1, AT4G03200, XTH9, PETC, AT4G03340, AT4G04535, SRF3, AT4G04625, RMA1, TPC1, FIB, RbcX1, ATPC1, AT4G04690, CLS, GSL1, FBS3, NDB2, UBQ11, AT4G05070, AT4G05071, MYB74, PSBQ-2,
UBQ10, RAP2.9, AT4G07390, AT4G07408, ORP1C, AT4G08230, AT4G08330, SAPX, AT4G08876, FBW2, AT4G09035, AT4G05695, AT4G09060, AT4G09420, AT4G09500, AT4G09630, AT4G09649, ATPD, AT4G09750, AT4G09775, AT4G09890, CYTC-2, AT4G10360, AT4G05810, AT4G10730,
AT4G05815, AT4G10740, AT4G10750, AT4G10820, AT4G10843, AT4G10930, UGE5, AT4G10970, NDPK3, CRF1, AT4G11175, BTI2, AT4G05865, AT4G05870, MPK5, AT4G11350, AT4G11355, RHA1B, RHA1A, AT4G11560, AT4G11570, GPX6, AT4G11800, MIR8172, PLDGAMMA2,
AT4G11845, AGL14, PGRL1B, AT4G11990, AT4G12005, AT4G12070, SMO1-1, AT4G12115, AT4G05965, AT4G12130, AT4G12210, AT4G12270, AT4G12410, TPPF, AT4G12690, PSAL, scpl20, AT4G12990, AT4G13010, AT4G13160, AT4G13180, AT4G06010, AT4G06015, AT4G13245, NYC1,
AT4G13400, SUVH9, AT4G13495, AT4G13530, GR-RBP2, HOG1, AT4G13970, SBP1, AT4G14260, AT4G14270, AT4G14290, AT4G14300, AT4G14310, AT4G14315, AT4G14420, AT4G14490, AT4G14500, AT4G14530, NF-YB3, AT4G14620, ELIP2, PPD1, AT4G14720, AT4G14730, AT4G14805,
AT4G14810, MIR780, AT4G14900, TUA6, MAPR4, AT4G15070, AT4G15075, AT4G15080, CYP97B3, AT4G15140, ABCG42, AT4G06295, BBX30, AT4G15470, UGT84A1, PPDK, CLA1, AT4G15620, AT4G15630, AT4G15765, AT4G15770, AT4G06335, AT4G15960, AT4G16050, AT4G16146,
AT4G16150, AT4G16155, ATOEP16-2, AT4G16180, AT4G16190, AT4G16330, OPT3, AT4G16442, AT4G16490, AT4G16500, AT4G16510, RGF6, AT4G16540, AT4G16560, AT4G16563, PGSIP8, AT4G16640, AT4G16650, AT4G16660, ACX1, AT4G16770, AT4G16970, AT4G16980, AT4G17098, AT4G17280,
NS1, G2484-1, AT4G17420, RAB1C, AT4G17540, G3Pp4, AT4G17560, AT4G17720, SYP23, AT4G17765, AGD8, AT4G17975, SSP4b, AT4G18150, WRKY28, AT4G18220, AT4G18230, SS4, KAT2, AT4G18520, AT4G18530, AT4G18580, AT4G18590, MRH1, CIPK12,
AT4G18810, AT4G18815, BEH3, AT4G18920, AT4G18950, AtS40-3, EDR2, AT4G19110, AT4G19130, AT4G19140, CYP707A1, AT4G19380, MIR168a, AT4G06885, AT4G19420, AT4G19450, AT4G19550, CYCT1;2, AK-HSDH II, AT4G06935, AT4G20830, ATK1, PSBQA, AT4G06995, AT4G21310,
HSA32, FBS2, AT4G21515, SPHK2, SPHK1, ENDO5, AT4G21910, AT4G21926, AT4G21930, CPK15, SRF8, KT2/3, ISU1, AT4G22240, TPPG, MYB85, AT4G22730, SMO1-2, ACR7, AT4G22820, LDOX, PGR5-LIKE A, NYE1, PYR4, AGL19,
TRM11, AT4G23050, AT4G07110, AT4G23490, AT4G07130, AT4G23530, AT4G23620, BTI1, CDPK6, CHX17, CRF2, AT4G23770, UGE2, AT4G07235, AT4G07240, AT4G24100, AT4G24110, SHD, AT4G07250, WRKY7, GH9A3, AT4G24265, AFB4, CIPK8, AT4G24480,
AT4G24565, DIC2, FC2, AT4G24760, ECIP1, AT4G07285, AT4G24805, AT4G24920, AT4G25020, AT4G25260, SAP10, AT4G25390, ZFWD1, AT4G07385, CBF2, SLK1, ACYB-2, AT4G25580, AT4G25620, AT4G25670, AT4G25680, AT4G25690, BETA-OHASE 1, AT4G25800, ORP4A,
PIRL8, RPS2, BGAL12, AT4G26255, MIOX4, AT4G26450, WIP1, CBL3, AT4G26630, FIM1, MAP65-2, AT4G26770, AT4G26810, AT4G26820, VTC2, MAPKKK16, AT4G26910, ACO2, AT4G27290, BBX28, AT4G07805, AT4G27350, AT4G27360, RD26, AT4G07865,
AT4G27510, ENODL2, AT4G27530, AT4G27560, AT4G27565, AT4G27657, AT4G27720, AT4G27840, AT4G27845, CRF4, AT4G07975, MYB41, AT4G28140, RMA2, AT4G28290, AT4G28440, HAE, CKL6, PHR1, ABCB23, IAA11, PSB28, AT4G28703, YUC8, PSAE-1,
AT4G28755, ckl4, AT4G29000, AT4G29103, SNF7.1, AT4G29310, DER1, AT4G29390, AT4G29400, AT4G29610, PAO5, NFC5, AT4G29905, AT4G29950, AT4G29960, AT4G30060, VEL1, AT4G30240, XTH19, AT4G30490, AT4G30500, AT4G30620, AT4G30630, AT4G30780, HHP2,
FAD6, SIP3, AT4G08415, AT4G31070, AT4G31075, AT4G31080, AT4G31270, AT4G31290, AT4G31310, AT4G31330, AT4G31340, AT4G31510, WIN2, AT4G08585, AT4G08595, AT4G32105, AT4G08665, AT4G32285, AT4G32290, CESA1, AT4G32440, AT4G32480, AT4G32610, AT4G32620, AT4G32750,
AT4G32760, AT4G32765, VTE1, AT4G32870, AT4G32920, GAMMA-VPE, GLDP1, AT4G33080, BAK1, AT4G33440, KUP5, AT4G33540, AT4G33550, AT4G33560, AT4G08815, AT4G33660, AT4G33666, AT4G33905, AT4G33910, AT4G33920, AT4G33980, ABF3, MBR2, CAD5, ALDH3I1,
AT4G34270, AT4G34280, AT4G08965, AT4G34320, AT4G08985, RRTF1, AT4G34480, CAP1, AT4G34630, SQS1, ADC2, AT4G34730, ASE2, AT4G34750, AT4G34790, MRL1, AT4G34840, ROC5, AT4G34920, AT4G09065, CAT2, AT4G35170, AT4G09125, LOG5, HCF244,
CLC-E, AKR2, PIRL4, AT4G09155, AT4G09185, AT4G09195, DAW1, NTL9, AT4G09235, AT4G35670, AT4G35720, LTO1, SEN1, STY17, AT4G35840, AT4G35850, CSDP1, AT4G36032, NAC076, GATA7, AT4G36245, SFH12, AT4G36600, AT4G36700, AT4G09365,
HVA22K, AT4G09375, GBF1, AT4G36770, BEH2, AT4G36820, AT4G36850, AT4G09405, LEJ2, AT4G36945, AT4G36960, AT4G36980, ACD2, AT4G37220, AT4G37240, AT4G09485, AT4G09495, AT4G37380, BRU6, KAI2, AT4G37480, BT5, AT4G09515, ACA2, XTH7,
PCK1, AT4G37895, AGL21, AT4G38060, AT4G38213, AQI, EXLA2, AT4G38401, AT4G38405, AT4G38410, ROPGEF1, AT4G09705, AT4G38660, GRP2, AT4G38700, AT4G09755, AT4G38810, AT4G38905, AT4G38932, AT4G38940, AT4G38950, BBX19, FBA2, SHL1, AT4G09825,
SEC14, APL3, CAD9, AT4G39360, AT4G39420, AT4G39530, SK2, AT4G39630, AGT2, AT4G39700, PLAT1, MIPS1, MIR5658, AT4G39838, AT4G39925, AT4G39930, AKN2, AT4G39952, AT4G39970, DHS1, AT4G09985, AT4G39985, RABA4B, SNRK2.7, AT4G40011,
AT4G40065, AT4G40070, AT5G01050, AT5G01075, AT5G00735, AT5G00740, AT5G01260, CPL2, AT5G01300, AT5G01420, AIRP2, LHCB4.1, LECRKA4.3, AT5G01570, FER1, BRCA2B, AT5G01740, AT5G01760, CIPK15, SR1, AT5G01850, AT5G01880, AT5G01881, AT5G01990, AT5G02000,
SIS, AT5G02090, UNE18, OHP, Fes1C, AT5G02160, FHL, AT5G02230, EXPA9, ABCI20, AT5G02280, MYB3R-5, AT5G02330, AT5G02350, MT2B, PLL2, AT5G02430, AT5G00855, Hsp70-2, HSC70-1, AT5G02570, AT5G02580, AT5G02650, GSTL1, GSTL3,
PRR7, AT5G02815, RHL2, AT5G02860, UPL4, AT5G02940, AT5G02950, IMPA-9, LPPgamma, AT5G03140, P58IPK, AT5G00905, CPUORF47, UBQ3, AT5G03250, AT5G03285, IDH-V, AT5G03330, AT5G03460, RAB8C, MIR822, ATMDAR2, PTL, HSFA3, CPSRP54,
AT5G04000, AT5G04030, SDP1, AT5G04090, AT5G04250, AT5G04270, AtRZ-1c, ZAT6, AT5G00955, NAMT1, AT5G04460, AT5G04500, SIR, AT5G04730, AT5G04885, NOL, AT5G04920, AT5G05200, AT5G05210, AT5G05250, EXPA2, AT5G05330, AT5G05370, PRA1.B3, AT5G05400,
DREB2A, AT5G05480, SYN1, ATL43, PIRL1, UGT76C2, AT5G05965, GPAT7, AT5G06220, AT5G01255, NHL3, AT5G06370, AT5G06380, UBP12, SRF2, AT5G07090, ATS3, BAG3, RBL3, XBAT33, AT5G01385, ML4, PEI1, AT5G07620, AT5G01425,
AT5G07740, AT5G07760, AT5G07770, DGK1, AT5G01475, AT5G08139, AT5G08240, AT5G08560, AT5G08565, AT5G08630, FLS1, AT5G08670, AT5G08680, ATAF2, AT5G01615, AT5G09225, SRT2, PI-4KBETA2, EICBP.B, AT5G09430, EXL4, DIC3, U2.5, MTHSC70-2, AT5G09620,
MGT7, AT5G09760, PROPEP4, TGA4, AT5G10070, AT5G10080, AT5G01655, FLC, MIPS3, AT5G10190, ANNAT7, AT5G10235, AT5G10390, MSL2, NET2C, AT5G10580, AT5G01825, AT5G10730, AT5G10740, AT5G10745, AT5G10750, MIR156d, AT5G10946, AT5G10980, KNAT4,
AT5G11090, SPS2F, AT5G11420, ASP3, EMF1, AT5G11560, AT5G11565, AT5G11650, AT5G11700, AT5G11710, NDL2, AT5G11930, AT5G11970, NF-YA1, AT5G12930, CLE40, Pnsl5, AT5G01985, AT5G01995, AT5G02015, AT5G13240, AT5G02075, CRN, GUN5, PDAT,
SIG4, ZIF1, ZIFL1, AT5G13760, KNU, AT5G14260, AT5G14370, AT5G14500, AT5G14690, AT5G14710, AT5G14730, CA2, AO, FDH, AT5G14880, SAG101, AT5G15000, AT5G15120, TDP1, AT5G15175, AT5G15180, AT5G15190, CASP5, AT5G15420, AT5G15430,
EDL1, AT5G15500, AT5G15510, AT5G15570, SP1L4, RGP2, COL1, AT5G15853, TBL19, AT5G15910, AT5G15950, KIN2, AT5G16010, GRF5, AT5G16060, AT5G16120, AT5G16140, PGLCT, AT5G16200, AT5G16210, AT5G16340, CAC1, AT5G16410, AT5G16420, AT5G16460,
AT5G16500, AT5G16550, RAD4, DHAR3, AT5G16810, HSF3, AT5G16990, AT5G17165, AT5G02685, NAC086, RVE1, AT5G17305, AT5G17350, AT5G17460, RGL3, AT5G17500, AT5G02775, AT5G02785, CAX7, AT5G02835, AT5G02855, AT5G18005, SAUR19, GDH1, AT5G18320,
AT5G18340, AT5G18380, AT5G18390, AT5G18430, NUFIP, AT5G18450, AT5G18460, AT5G18470, AT5G18590, AT5G18600, BMY3, AGP25, SPL7, AT5G18850, AT5G18910, AT5G18920, AT5G03015, AT5G19100, AT5G19240, AT5G03065, CLT1, AT5G19390, AT5G19860, AT5G19875, AT5G19930,
AT5G19940, AT5G20050, NUDX19, AT5G20190, DIN10, Phox3, AT5G03175, AL5, AT5G20700, AT5G20740, SUS1, AT5G20885, AT5G20890, JAZ12, AT5G21222, YLMG2, PAA2, AT5G21940, AT5G03325, AT5G03335, RHF2A, NAC089, AT5G03465, AT5G22608, AT5G22730,
AT5G22788, RER1, AT5G22820, MGT10, AAE17, CaS, AT5G23115, HCF136, AT5G23280, STE14A, AT5G23330, AT5G23350, HMGB6, AT5G23460, AT5G23470, AT5G03635, AT5G23680, AT5G23690, AT5G23850, AT5G23890, AT5G24000, SLAH3, AT5G24130, AT5G24215, AT5G03735,
GMI1, MEB2, SS1, AT5G03755, PRR5, AT5G03765, TIP, AT5G24710, AT5G24735, AT5G24810, AT5G24820, CRY3, COL4, AT5G24970, AT5G24980, AT5G25100, AT5G03945, AT5G25240, AT5G25280, AT5G25360, CID6, AT5G25550, AT5G25590, AT5G04065, AT5G04075,
AT5G25756, AT5G26010, AT5G26200, AT5G04205, AT5G04215, MAKR1, AT5G26600, IREG3, DPD1, SYP41, AT5G26990, AT5G27238, CNI1, AT5G27430, PNC2, ALY1, HTA7, AT5G04435, AT5G27730, AT5G27760, TOPP8, AT5G27920, AT5G04615, AT5G04685, AT5G28262,
BIP1, AT5G04785, AT5G28620, AN3, PHL1, GolS10, AT5G33390, OS9, AT5G35460, CCB3, HCF109, scpl1, RVE2, AT5G05455, AT5G37490, AT5G37670, AT5G37710, AT5G37715, AT5G37790, AT5G37793, AT5G05585, AT5G38210, RBCS3B, GRF3, AT5G38510,
AT5G38520, AT5G05785, AGL77, AT5G05845, AT5G05855, AT5G38790, ABCB27, PMAT1, AT5G39090, AT5G39350, AT5G39520, AT5G39530, AT5G39535, AT5G39560, AT5G39570, DAU2, CDF2, AT5G39730, SWEET8, AT5G40340, AT5G40450, EMB3012, AT5G40660, AT5G40670, AUG6,
SYN2, AT5G40855, AT5G40860, MIR5659, AT5G40945, RPL27, AT5G41050, AT5G41060, GDPD2, AT5G41120, AT5G41170, AT5G41460, BTI3, AT5G41620, AT5G41780, AT5G41800, BIP2, RPN12b, AT5G42050, AT5G42290, AT5G42440, AT5G42570, CYP71A16, AOS, AT5G42680,
DFR, IPK1, U2AF35B, AT5G42825, COR27, TRX3, UBC18, AT5G43000, RD21B, AT5G43100, AT5G43400, AT5G43401, AT5G43540, AT5G43550, TZP, PnsB5, AT5G43770, AT5G43830, ARD4, AT5G43870, AT5G44040, AT5G44050, AT5G44060, AT5G44063, ABCI21,
AT5G44260, AT5G06565, RING1A, AT5G44283, AT5G44286, GALS2, CHR4, AT5G44860, NPR3, AT5G45275, AT5G45280, CYP707A3, RPA70C, AT5G45480, AT5G45490, AT5G45660, AT5G45690, AT5G45700, AT5G45740, AT5G45745, RABA1c, AT5G45790, CIPK20, AT5G45840, AT5G46295,
AT5G46297, U6.29, WRKY8, KCO2, AT5G46380, AT5G46390, SSP4, MYC3, HB-7, AT5G46910, LON2, LIL3:2, BI1, AT5G47180, AT5G47190, RAB1A, ERF2, AT5G06995, AT5G07005, AT5G47380, AT5G47400, AT5G47420, RABA5a, AT5G47590, AT5G07015,
NF-YB2, NUDT2, AT5G47660, GAUT4, AT5G47900, AT5G48320, RUG2, AT5G48540, AT5G48610, AT5G48655, ATSDI1, PRMT4A, AT5G49100, AT5G49110, AT5G49120, AT5G49138, AT5G49280, AT5G49525, AT5G49540, BLOS2, U4.3p, AT5G49555, AT5G49560, AT5G49700, GH9A1,
AT5G50230, PIMT2, AT5G50360, AT5G50361, AT5G50370, CPI1, AT5G50460, HVA22E, AT5G50860, AT5G50900, CLPC1, FUM2, AT5G51000, AT5G51010, CRL, ERD1, AT5G51110, PABN1, AT5G51150, AT5G51260, SWI1, AT5G51340, AT5G51390, ATTPPA, PBS2,
AT5G07785, AT5G51740, PGM, AT5G51830, AGL71, AT5G51880, CBF4, AT5G07855, BAG1, MIR4245, AT5G52070, I-2, GB1, RUP1, SHOC1, LTI65, AT5G52410, AT5G52420, AT5G52430, SCL8, AT5G52550, USP, BETA-OHASE 2, AT5G52580, AT5G52660,
AT5G52815, AT5G52820, AT5G52950, AT5G52960, AT5G52980, AT5G52990, TAP46, AT5G53050, SPDS3, AT5G53140, AT5G53220, AT5G53270, PDV1, CRF3, AT5G07985, PMEPCRF, AT5G53440, ORG1, AT5G07995, ACBP1, AT5G53490, AT5G53570, AT5G53780, AT5G53810, AT5G53820,
AT5G53830, AT5G08065, AT5G08085, TAT7, AT5G08095, HB52, U3D, HGO, AT5G54165, AT5G54240, ATM2, AT5G08175, AT5G54300, AGD5, BBX29, AT5G08205, PBP1, AT5G54760, THI1, AT5G54940, AT5G54950, PDC2, AT5G54970, AT5G54990, FIP2,
AT5G55040, AT5G55070, RAN4, MAPKKK15, AT5G55180, AT5G55400, NHX3, AT5G55570, AT5G55580, AT5G55640, AT5G55660, AT5G55670, BAM4, AT5G55770, MIR156h, AT5G55840, AT5G55893, AT5G08385, AT5G55950, AT5G56040, AT5G56100, UBC30, ARP8, AT5G56190, AT5G08435,
WIP2, WRKY2, AT5G08585, AGP14, AT5G56990, ckl12, ABI2, AT5G57100, AT5G57230, AT5G57340, AT5G57345, AT5G08715, TCH4, AT5G57610, AT5G08725, CIPK21, AT5G57640, COL5, XBAT32, TET15, AT5G57815, AT5G57885, AT5G57887, SKIP1, TIL,
AT5G58090, AT5G58100, AT5G58150, AT5G58160, AT5G08830, NET4A, WNK4, OFP3, AT5G08840, AT5G58570, AT5G58575, AT5G58620, PSY1, AT5G58660, ROC7, AT5G58720, DDB2, cPT4, AT5G58800, ftsh9, AT5G58950, AT5G59080, AT5G59140, RABA2D, AT5G08900,
AT5G08905, AT5G59260, UXS3, LTP3, TRP1, AT5G59480, RDUF2, BOA, AT5G59740, RIBA3, MBD7, RHL41, AT5G08935, AT5G59840, AT5G08940, ADF3, AT5G59900, HTB4, AT5G59930, AT5G59960, AT5G59990, PRR3, PUM18, RIP5, TET4,
ALP, AT5G60580, HDS, AT5G08960, AT5G60630, ABCF1, AT5G08975, MYB34, AT5G61100, AT5G61190, AT5G61345, AT5G61350, TOC1, RPE, AT5G61510, AT5G61520, AT5G61530, AT5G61590, CNX1, AT5G61820, AT5G61830, GUT1, AT5G09040, AT5G61997, IQD23,
SLK2, BAG2, MIR399c, GT18, MYB99, BAG7, CDF1, GSTU9, HVA22B, EB1B, AT5G09085, HA11, AT5G62710, AtVEX1, AT5G62860, HCA2, emb1692, AT5G63190, AT5G63375, AT5G63380, AT5G63490, AT5G63500, GAMMA CAL1, AT5G09170, AT5G63620,
AT5G63640, SNRK2.5, PDF2.5, AT5G63680, AT5G63700, NAC102, UVR8, RGLG3, SAL1, PSAN, ERS, AT5G64170, AT5G64180, EXL2, AGP1, AT5G64320, AT5G64395, AT5G64400, AT5G64430, AT5G64505, TIN1, AT5G09200, AT5G09205, AT5G64572, IDL2,
AT5G64710, AT5G64780, AT5G64790, WRKY51, ABCF5, AT5G64850, AT5G64870, AT5G64880, PROPEP3, AT5G64910, CPR5, ATH13, AT5G64970, AT5G64980, MAF3, MAF4, AT5G65100, ACX2, AT5G65120, AT5G65130, TPPJ, SDH2-3, AT5G65205, AT5G65207, AT5G65260,
RABA4a, AT5G09335, AGP7, AT5G09405, GTE7, AT5G09455, XTH6, ACR1, AT5G65920, CHY1, AT5G65950, AT5G65990, AT5G66120, ATRAD17, ARO2, AT5G66330, AT5G66335, AT5G66340, SHI, MAN7, AT5G66480, AT5G66490, AT5G66580, AT5G09635, AT5G66607,
DAR7, AT5G09645, DAR6, AT5G09665, HB53, AT5G09695, IDD1, AT5G66780, AT5G66810, SNRK2.3, ABA1, HEC1, AT5G67140, EPS1, AT5G67170, DEAR2, AT5G09845, AT5G67220, IRX14-L, SKIP2, NRAMP4, ARA12, CGLD27, ZF1, AT5G67455,
AT5G67460, AT5G67490, VDAC2, CYP78A8, CNX3, AT1G01320, AT1G01335, UGT72B3, SPPL4, AT1G01990, GAE2, NAC004, AT1G02260, AT1G03200, AT1G04177, AT1G03400, ERF10, AT1G03810, AT1G04040, AT1G04237, AT1G04150, ERS2, AT1G04320, AT1G04560, AT1G04680,
AT1G05120, AT1G05340, AT1G05520, AT1G06000, AT1G06010, STO, AT1G06045, CLE3, AT1G06840, AT1G07040, SMO2-1, AT1G04623, AT1G07728, AT1G07820, AT1G07830, LBD1, AT1G08170, VPS41, PSAO, AT1G08390, SYP111, EDR1, PP2-B15, AT1G09500, iPGAM1,
RAS1, AT1G04803, AT1G10530, AT1G11220, AT1G11280, AT1G11330, AT1G11362, AT1G11390, PYM, AT1G12170, AT1G12180, AT1G12300, AT1G12320, AT1G12380, AT1G12411, UGE1, AT1G13670, AT1G13940, AT1G05053, AT1G14170, SBH2, AT1G14490, AT1G05133, GAI, AT1G05137,
AT1G15002, AT1G05177, AT1G16500, AT1G05233, AT1G16510, SR45, AT1G05283, SPS2, AT1G17830, ATLP-1, MYB51, AT1G19400, AT1G19430, KCS4, AT1G19970, AT1G19980, AT1G20100, AT1G20110, AT1G20310, AT1G05563, AT1G20691, HMGB2, AT1G21080, MIR5999, AT1G05633,
IGMT4, AT1G05663, AT1G05667, U6atac2, emb2170, AT1G21395, AT1G21660, AT1G22060, AT1G22230, AT1G22750, AT1G23110, AT1G23120, AT1G23200, AT1G23205, CSLA03, AT1G23960, LGT9, SEP3, AT1G24440, AT1G24475, AT1G24580, TLP10, AT1G05963, TEM1, AT1G06013,
AT1G26730, AT1G26795, AT1G26800, AT1G26930, AT1G27120, GRX480, SYP61, CIPK18, AT1G29290, AT1G29670, AT1G30170, AT1G30190, PSAK, ABCC12, AT1G30700, AT1G31255, AT1G31258, LBD4, AGL92, AT1G31760, ATS1, NAC014, AT1G33102, AT1G33170, AT1G06667,
AT1G33330, AT1G33415, AT1G33420, AT1G34340, TPPD, AT1G36380, AT1G43600, RAP2.1, AT1G47380, AT1G47655, C/VIF1, AT1G48280, DHNAT1, AT1G49230, RABG3E, AT1G49500, FU, AT1G50290, AT1G07693, AT1G50890, GDC1, AT1G51090, CRR41, AT1G07717, AT1G07723,
AT1G52320, AT1G52680, LEA7, AT1G53770, AT1G07957, EIF4A-2, AT1G54500, NF-YC3, AT1G55960, AT1G56150, AT1G56423, AT1G58602, PANK1, AT1G60560, AT1G60570, AT1G61350, AT1G62422, AT1G62520, FMO GS-OX3, FMO GS-OX4, AT1G62660, CLE14, GPX8, CYP86A7, AT1G64180,
CYP89A5, GTG1, AT1G65000, HEXO3, AT1G65690, BGLU22, CML23, MIR163, LIG6, AT1G66890, LBD40, AT1G67360, AT1G67365, HSFA8, CCOAMT, IDA, CLE12, RTFL15, AFP1, ELF5A-3, AT1G09097, WRKY36, AT1G09177, AT1G70420, GH9B1,
PIN3, AT1G71110, AT1G71210, EBS1, AT1G71520, AT1G72230, PUM23, ALAAT2, AT1G09387, MKK9, NUDT21, AT1G73860, AT1G74300, DPMS2, AT1G74350, AT1G74370, XXT5, AT1G74385, MYB95, AT1G74675, AT1G75060, AT1G75070, AT1G75200, AT1G75210, AT1G75360,
AT1G75400, AT1G09553, AT1G75460, SRS5, AT1G09577, CLV1, AT1G75970, HMG1, AT1G76660, AT1G09653, AT1G76728, COG0212, AT1G76740, STP14, AT1G77220, CYCA1;2, AT1G77400, AT1G77750, AT1G77765, KOM, MUB5, CYP708A3, NADK3, AT1G79780, PP2-B11,
GLYI7, ERH3, AT1G80500, AT2G01275, MEE65, AT2G04015, AT2G01600, AT2G01680, EMB975, AT2G04125, PAP8, AT2G02880, NRP1, MIR398a, PAP9, AT2G04680, AT2G04845, AT2G04850, AT2G05920, AT2G15320, AT2G06635, MYB7, AT2G16790, AT2G16800, AT2G16940,
NIP2, VPS35A, AT2G18090, AT2G18570, AT2G18780, PHYB, AT2G18940, HPT1, AT2G18980, AT2G19796, OZF1, AT2G20760, GCL2, AT2G21130, GRP7, AT2G21670, AT2G22155, PLAT2, AT2G22180, AT2G22200, AT2G22280, RABH1d, MIR405a, IAA8, HAT9,
AT2G22880, SNG1, AT2G07855, scpl10, SCPL9, AT2G23100, AT2G23110, AT2G08055, HA5, AFR, AT2G24545, SDG21, AT2G24780, COL3, AT2G25530, DBP1, AT2G25625, AT2G25730, AT2G25780, AUR2, AT2G25890, GLDP2, AR781, RPN13, AT2G26600,
NTL8, AT2G27310, AT2G28140, AT2G28390, BGAL8, AT2G28720, HAI3, GSTU5, AT2G29452, PHT4;1, UGT71D1, UGT87A2, OFP17, TPP, NET4B, MRL7-L, AT2G31850, AT2G08535, RLP22, PDIL2-3, AT2G32970, AT2G08560, AT2G33280, BUBR1, GALS1,
CIPK13, AT2G34186, AT2G34190, AT2G34330, AT2G34480, PID, NF-YA4, AT2G34810, WRKY35, IKU1, AT2G08735, AT2G35460, AT2G36090, AT2G36690, TTG2, AT2G37440, AT2G37585, AT2G08900, AT2G08905, AT2G08910, AT2G08915, SOUL-1, AT2G37980, AUX1, AT2G38152,
PYL4, AT2G08960, DREB19, AT2G38350, AT2G08975, AT2G38646, YLS5, UMAMIT14, AT2G09140, AT2G40270, KT2, AT2G40770, AT2G40780, AT2G40800, ATG18C, SIB2, AT2G41190, AT2G41380, SFGH, GPDHC1, ACA4, AT2G09300, AT2G41705, PGAZAT, ZFP8,
RLP29, NAC042, AT2G09445, AT2G09450, CHI, AT2G43890, BGLU28, AUR3, AT2G09655, AT2G45750, TRM13, AT2G09675, ATI1, AT2G45990, AT2G09765, SDR3, GolS1, AT2G47200, AT2G47210, ALG3, TSPO, AT2G47780, AT3G01190, AT3G01202, AT3G01520,
AT3G01760, ROXY1, PTF1, AT3G02330, AT3G02335, AT3G02340, LPP3, ZFN1, AT3G02910, AT3G03100, XPO1B, AT3G03272, AT3G03280, AT3G03341, AT3G03350, RGL2, CYP89A9, NPC4, AT3G03620, SYP131, NAC047, RALFL21, SWP, MIR167c, ERCC1,
AT3G01655, TOPP9, RPL18, AT3G05685, AT3G05860, APC11, AT3G05932, AT3G05935, PDK, AT3G01855, AT3G66654, AT3G07460, AT3G08020, AT3G09505, PAH1, AT3G09570, DML2, MEE67, PAL4, AT3G10405, NAC052, AT3G10720, ASD1, MIR158a, AT3G10750,
AT3G10840, AT3G10845, FER2, PIRL9, PP2CA, AT3G11580, AT3G11590, AT3G11870, RBR1, AT3G12290, AT3G12410, AT3G12502, AT3G12835, BRG3, AT3G13660, AT3G13672, ATBRXL2, AT3G14060, PME3, UBP25, GGPS3, AT3G14560, AT3G14700, AT3G15115, CUC1,
AT3G03195, AT3G15940, AT3G16210, DELTA-TIP, AT3G03335, AT3G16530, AT3G03375, TPR2, RR1, GAD5, AT3G17770, AT3G17780, AT3G17950, AT3G19000, AT3G19002, AT3G03805, AT3G03815, ABF4, AT3G20015, PYRB, PAP18, NEK5, AHP1, AT3G04145, BBX31,
AT3G22070, AT3G22250, HMT3, XRCC4, AT3G23530, AT3G23750, GFAT, CLE41, AT3G26100, AT3G05055, ICE1, TOM20-3, GTE8, AT3G27880, AT3G44160, AT3G06765, ADT4, AT3G45750, EXLA1, AT3G07315, HTB9, SOS5, TIM9, AT3G07505, MIR5651,
MIR5645a, AT3G07775, AT3G47540, TCP14, AT3G07945, AT3G48515, AT3G48660, GAMMA CAL2, AT3G48745, AT3G49310, PSK4, AT3G49796, AT3G49820, AT3G49830, MAPKKK20, AT3G50650, BEH1, PLP3a, LTI30, XERO1, AT3G51200, ACX4, AT3G08215, BZIP24, ASAT1,
AT3G52470, PAP20, AT3G52830, AT3G52920, TRM19, AT3G54200, WRI1, AT3G54460, EXPA16, AT3G55735, PROT2, AT3G56210, AT3G57010, AT3G57020, AT3G57070, AT3G57340, AT3G08905, AT3G57630, AT3G57970, AT3G59110, LETM1, AT3G59850, AT3G60150, AT3G09365, SHOT1,
AHL18, AT3G60980, PP2-A13, AT3G61170, LCR8, AT3G61290, AT3G61420, PIP1A, AT3G61800, AT3G61900, AT3G62070, AT3G62180, AT3G62190, AT3G62430, AT3G62570, RRF, PLP9, TTA2, AT3G63510, CCD1, AT4G03545, PLDBETA2, SK32, AT4G00920, CRK41,
AT4G01240, BPS3, UMAMIT29, AT4G01810, AT4G01930, AT4G01935, STS, SUS3, EMB3129, AT4G04355, AT4G03020, AT4G03820, APR1, AT4G05285, SAH7, AT4G09560, RPS18C, TT8, AT4G10910, AT4G11213, AT4G11216, AT4G11910, AT4G13030, MYB79, AT4G13590,
PTAC5, IAA14, HSP1, AO1, AT4G06300, BBX9, CYP702A3, AT4G16140, AT4G16260, ATG8F, AT4G16670, AT4G16680, PLA-I{beta]2, AT4G17350, AT4G17610, AT4G17612, CBL1, AT4G18340, GOX3, DEG5, ERD3, AT4G19200, AT4G19390, AT4G19480, AT4G19485,
VPS54, AT4G06910, MIR4240, RING, AT4G20362, CML42, AT4G20820, AT4G21010, AT4G21020, AT4G21060, B70, WRKY31, IM, MRB1, ORP2A, AT4G07105, AT4G23000, PPT1, REN1, HB22, TPD1, PMSR4, OLEO1, SHB1, GA20OX1,
CBF1, XTH14, GPP1, AT4G25980, CIL, AT4G26380, AT4G26480, AT4G26483, AT4G26940, AT4G27250, CIP7, PORB, RMA3, AT4G07845, PPI1, PEL1, MTM1, AT4G28085, AT4G28088, AT4G28330, RIC7, MRL7, AT4G29090, AT4G08065, PRF4,
AT4G08205, AT4G29700, AT4G30090, AT4G30180, AT4G08385, AT4G30970, MIR156b, AT4G30975, AT4G31115, AT4G31130, AT4G31280, CYP83B1, CSLC5, ENP, AT4G31830, ENODL15, AT4G32230, AT4G32272, KT5, AT4G32860, AT4G08785, ADR1-L1, AT4G33310, AT4G33420, AT4G33770,
OST1, XLG2, AT4G34450, GBF6, AT4G34975, AT4G35160, AT4G09145, TMT2, PLDDELTA, AT4G09295, AT4G09305, BLH2, IRX14, AT4G37180, CYP81D4, AT4G37510, AT4G09525, SHR, AT4G37850, AT4G09725, AT4G38670, AT4G39040, AT4G39230, AT4G39235, PLS,
AT4G39404, AT4G39670, AT5G01210, AT5G01732, MIR2111b, PRA1.A1, ALG10, AT5G00850, SGR9, ATB' ALPHA, AT5G03560, IREG2, AT5G03905, GYRB2, GLU1, ACA3, PKS4, MC9, SYTC, VTE5, DME, AT5G04710, ADR1-L2, AT5G04830, AT5G05220,
AT5G05350, AT5G05430, AT5G05435, UGT76C1, AT5G06400, ABCG22, LEA4-5, AT5G06930, AT5G06970, AT5G06980, GUS2, PIA1, AT5G07850, AT5G08580, SNRK2.1, PELPK2, AT5G09800, IDL3, ACT7, ABCF2, AT5G09940, TPPI, AT5G01675, AT5G10130, AT5G10400,
AT5G10410, AGP4, AT5G10770, AT5G10990, U6.11p, AT5G11230, AT5G11425, AT5G11430, AT5G11730, EMB3135, AT5G12270, AT5G12940, AT5G13360, SMT1, AT5G13880, AT5G13920, AT5G14130, RGLG2, AT5G14430, DRM2, AT5G02265, AT5G02335, BNQ2, AT5G02345, GASA4,
AT5G02355, AT5G02375, AT5G02395, AT5G15340, CLPB3, AT5G15520, BCCP2, AT5G15790, AT5G16170, AT5G16235, AT5G16240, AAE5, AT5G16375, MYB9, AT5G02595, SYP21, BPA1, AT5G16920, AT5G17280, AT5G17380, AT5G17390, CHR17, AT5G18630, AT5G19090, AT5G19110,
AT5G19120, STT3A, AT5G03095, AT5G19730, AT5G20100, HBP5, SPX1, AT5G21100, AT5G21960, ELM1, AT5G22355, AT5G03395, AT5G22390, HTB2, SCPL34, AT5G03585, NIC2, AT5G23380, LCBK1, RUP2, SQP1, SQE6, AT5G24355, IRE1-1, YSL2,
AT5G24580, AT5G24610, AT5G24690, AT5G24879, AT5G24880, AT5G24990, DGR2, AT5G25625, AT5G04115, AT5G25820, AT5G28610, WVD2, AT5G35180, AT5G35450, AT5G35730, AT5G35870, AT5G37010, GORK, AT5G37550, AT5G38130, AT5G38780, AATP1, UMAMIT40, AT5G40250, AT5G06035,
AT5G06085, BEL1, AT5G42210, AT5G06345, AT5G06365, AT5G42950, AT5G43150, AT5G43260, AT5G43403, ETFBETA, MYA2, CRA1, AT5G06595, AT5G06615, AT5G44590, AT5G45310, AT5G45670, CIPK19, AT5G46040, AT5G06785, KAT1, AT5G46780, AT5G46870, AT5G46900, AT5G47550,
AT5G47610, CYP705A5, AT5G48200, AT5G48280, AT5G48290, AT5G48675, KAT5, AT5G07295, AT5G49645, XK-2, AT5G49900, cpHsc70-2, AT5G50000, AT5G07705, AT5G51730, AT5G07825, GA20OX2, LTI78, AT5G07915, AT5G07935, MAKR6, UBC10, AT5G53310, AT5G53540, MYB49,
CNGC4, SGP1, AT5G54860, VTC5, AT5G08575, PUM12, AT5G08685, AT5G57000, LUT2, HA3, AT5G57410, AT5G08775, P1R1, AT5G08880, GIL1, AT5G59000, AT5G59330, UGT76E2, AT5G59610, AT5G08965, AT5G09020, AT5G61670, HSFB2A, AT5G62150, AT5G09060,
U2.15, AT5G62610, AT5G62620, AT5G63990, TBL14, AT5G64030, AT5G64120, AOX2, AT5G64220, AT5G64230, GCL1, AT5G65290, AT5G65300, GRF8, AT5G65440, AT5G65470, AT5G09565, AT5G66052, AT5G66053, RAB18, PLP3b, DAR3, AT5G66940, AT5G67000, AT5G67430,
NPY3
